GO term: vacuole fusion, non-autophagic
Species: Bos taurus
Database: Gene Ontology annotations
Description: The fusion of two vacuole membranes to form a single vacuole.
Identifier: GO:0042144
Synonyms: homotypic vacuole fusion; homotypic vacuole fusion (non-autophagic); homotypic vacuole fusion, non-autophagic; vacuole fusion (non-autophagic)
Parent terms: is a vacuole fusion
Aspect: biological process
Evidence codes: IBA biological aspect of ancestor

Genes annotated directly (2):
- VPS16 (VPS16 core subunit of CORVET and HOPS complexes): involved in, IBA
- YKT6 (YKT6 v-SNARE homolog): involved in, IBA
